Organism: Danio rerio
Source: FishEnrichr library GO Molecular Function 2018
Set type: genes annotated to a Gene Ontology molecular function

Genes (20):
fen1, psph, matn4, gclc, hprt1l, ydjc, tdp2b, lhpp, msh2, pudp, nudt18, zgc:110269, ephx2, sik3, rag1, wrn, ran, hprt1, prtfdc1b, prtfdc1a

Set: magnesium ion binding (GO:0000287)
